TG(20:4(5Z,8Z,11Z,14Z)/20:5(5Z,8Z,11Z,14Z,17Z)/20:4(8Z,11Z,14Z,17Z))
Homo sapiens, Harmonizome dataset HMDB Metabolites of Enzymes

Link: http://www.hmdb.ca/metabolites/HMDB54304
Set type: metabolite
Association: protein-metabolite associations by manual literature curation
Measurement: association by literature curation

Genes (34):
- CPT2 (carnitine palmitoyltransferase 2)
- APOB (apolipoprotein B)
- LIPE (lipase E, hormone sensitive type)
- PNPLA4 (patatin like domain 4, phospholipase and triacylglycerol lipase)
- PLB1 (phospholipase B1)
- CEL (carboxyl ester lipase)
- CD36 (CD36 molecule (CD36 blood group))
- LIPF (lipase F, gastric type)
- APOA4 (apolipoprotein A4)
- LIPG (lipase G, endothelial type)
- CETP (cholesteryl ester transfer protein)
- PNLIP (pancreatic lipase)
- LIPC (lipase C, hepatic type)
- APOC3 (apolipoprotein C3)
- DGAT1 (diacylglycerol O-acyltransferase 1)
- LIPA (lipase A, lysosomal acid type)
- PNPLA3 (patatin like domain 3, 1-acylglycerol-3-phosphate O-acyltransferase)
- SLC27A1 (solute carrier family 27 member 1)
- CPT1A (carnitine palmitoyltransferase 1A)
- APOA1 (apolipoprotein A1)
- MOGAT1 (monoacylglycerol O-acyltransferase 1)
- APOA5 (apolipoprotein A5)
- MGLL (monoglyceride lipase)
- DGAT2 (diacylglycerol O-acyltransferase 2)
- CPT1B (carnitine palmitoyltransferase 1B)
- MTTP (microsomal triglyceride transfer protein)
- MOGAT3 (monoacylglycerol O-acyltransferase 3)
- MOGAT2 (monoacylglycerol O-acyltransferase 2)
- APOE (apolipoprotein E)
- PNLIPRP1 (pancreatic lipase related protein 1)
- P4HB (prolyl 4-hydroxylase subunit beta)
- LPL (lipoprotein lipase)
- CES1 (carboxylesterase 1)
- PNLIPRP2 (pancreatic lipase related protein 2 (gene/pseudogene))
